cellular response to rapamycin
Homo sapiens, Gene Ontology annotations

Any process that results in a change in state or activity of a cell (in terms of movement, secretion, enzyme production, gene expression, etc.) as a result of a rapamycin stimulus.

Identifier: GO:0072752
Parent terms: is a cellular response to ether; is a cellular response to alcohol; is a response to rapamycin; is a cellular response to ketone; is a cellular response to nitrogen compound
Aspect: biological process
Evidence codes: IEA electronic annotation; IMP mutant phenotype; ISS sequence or structural similarity

Genes annotated directly (4):
- AKT1 (AKT serine/threonine kinase 1): involved in, ISS
- GOLPH3 (golgi phosphoprotein 3): involved in, IMP PMID:19553991
- HNF1A (HNF1 homeobox A): involved in, IEA
- LARP1 (La ribonucleoprotein 1, translational regulator): involved in, IMP PMID:25940091
